Organism: Homo sapiens
Source: Enrichr library Orphanet Augmented 2021
Set type: genes associated with a disease
Resource: http://www.orphadata.org/

Genes (103):
DCX, STMN2, PREPL, EFNB3, EFR3B, MAPK10, CRMP1, DCLK1, RUNX1T1, ITSN1, C14orf132, OPCML, PCDH19, NCAN, ST8SIA3, TCEAL7, GUCY1A2, PNMA2, PAFAH1B1, DZIP1, MARK1, NDRG4, LRRTM3, NOVA1, GPRASP3,
INSYN1, CNTN2, NMNAT2, GRIA1, TAGLN3, NFASC, PGAP1, BRINP1, FMN2, GPM6B, NLGN1, FAT3, TTLL7, SLC35F1, TMEM151B, MMP16, CLVS2, TMEM132B, ATRNL1, GAP43, EML1, SYT4, FAM13C, CACNA2D1, SEMA6D,
NBEA, PYGO1, LRCH2, ADCYAP1R1, SNAP91, PAK3, NACAD, CLASP2, SCN3B, ADGRL3, ROBO2, FAM171B, NPAS3, KIF1B, GPR173, MAGI2, CACNG7, ZNF423, LSAMP, PCDHGC4, LRRC49, DPYSL3, ASTN1, ZNF532, NRXN1,
ARNT2, MAP2, RUFY3, INA, GRIA2, ELAVL3, TRIM2, TMEM35A, SCHIP1, CSRNP3, PLPPR4, ZDHHC22, RNF150, PNMA8A, MAP1B, MAP6, KCTD16, PTN, PURG, TUB, ABI2, NSG2, ANK2, PLPPR5, TENM4,
GDAP1L1, STMN4, PTPRD

Set: Subcortical band heterotopia ORPHA:99796
